Arthrobacter sp.: curated Gene Ontology annotations
Source: UniProt-GOA
Evidence codes: EXP inferred from experiment; IDA direct assay; ISS sequence or structural similarity

D-amino acid catabolic process (biological process, GO:0019478)
- O82872 (D-threonine aldolase): involved in, IDA PMID:9642221

coenzyme A metabolic process (biological process, GO:0015936)
- fcbB2 (4-chlorobenzoyl coenzyme A dehalogenase-2): involved in, IDA PMID:7918379

4-chlorobenzoate-CoA ligase activity (molecular function, GO:0018861)
- fcbA1 (4-chlorobenzoate--CoA ligase): enables, IDA PMID:15068371
- fcbA2 (4-chlorobenzoate--CoA ligase): enables, IDA PMID:15068371

4-chlorobenzoyl-CoA dehalogenase activity (molecular function, GO:0018787)
- fcbB2: enables, EXP PMID:15068371; enables, IDA PMID:7918379
- fcbB1 (4-chlorobenzoyl coenzyme A dehalogenase-1): enables, EXP PMID:15068371; enables, EXP PMID:7918379

4-hydroxybenzoyl-CoA thioesterase activity (molecular function, GO:0018739)
- fcbC (4-hydroxybenzoyl-CoA thioesterase): enables, IDA PMID:12732540

D-threonine aldolase activity (molecular function, GO:0043876)
- O82872: enables, EXP PMID:9642221; enables, EXP PMID:9346293

acyl-L-homoserine-lactone lactonohydrolase activity (molecular function, GO:0102007)
- ahlD (N-acyl homoserine lactonase): enables, EXP PMID:12777494

aldehyde-lyase activity (molecular function, GO:0016832)
- O82872: enables, IDA PMID:9642221

beta-galactosidase activity (molecular function, GO:0004565)
- C7ASJ5 (Beta-galactosidase): enables, EXP PMID:19631003
- Q44233 (Beta-galactosidase): enables, EXP PMID:7721689

cytoplasm (cellular component, GO:0005737)
- soxB (Sarcosine oxidase subunit beta): located in, ISS
- soxG (Sarcosine oxidase subunit gamma): located in, ISS
- soxD (Sarcosine oxidase subunit delta): located in, ISS
- soxA (Sarcosine oxidase subunit alpha): located in, ISS
